age related macular degeneration 4
Danio rerio, Alliance of Genome Resources disease annotations

An age related macular degeneration conferred by variation in the CFH gene on chromosome 1q31.

Identifier: DOID:0110017
Synonyms: ARMD4
Parent terms: is a age related macular degeneration
Evidence codes: IEA electronic annotation

Associated genes (3):
- cfh (complement factor H): implicated via orthology, IEA based on CFH (Hsa); IEA based on Cfh (Mmu)
- cfhl1 (complement factor H like 1): implicated via orthology, IEA based on Cfh (Mmu); IEA based on CFH (Hsa)
- cfhl2 (complement factor H like 2): implicated via orthology, IEA based on CFH (Hsa); IEA based on Cfh (Mmu)
